Gene set: 6,7-Dimethyl-2-phenylquinoxaline TTD 00001187
Species: Homo sapiens
Database: Enrichr library DSigDB
Set type: genes related to a drug: targets, kinase assay hits, perturbation signatures and literature links
Resource: http://tanlab.ucdenver.edu/DSigDB/DSigDBv1.0/

Genes (14):
- PDGFRB (platelet derived growth factor receptor beta)
- NR0B1 (nuclear receptor subfamily 0 group B member 1)
- CASP3 (caspase 3)
- NPC1 (NPC intracellular cholesterol transporter 1)
- SENP8 (SUMO peptidase family member, NEDD8 specific)
- FLT3 (fms related receptor tyrosine kinase 3)
- SMN1 (survival of motor neuron 1, telomeric)
- PDGFRA (platelet derived growth factor receptor alpha)
- KDR (kinase insert domain receptor)
- SMN2 (survival of motor neuron 2, centromeric)
- RAB9A (RAB9A, member RAS oncogene family)
- SENP7 (SUMO specific peptidase 7)
- SENP6 (SUMO specific peptidase 6)
- ATAD5 (ATPase family AAA domain containing 5)
